Organism: Candida albicans SC5314
Source: Gene Ontology annotations
Aspect: cellular component
Evidence codes: IBA biological aspect of ancestor; ISS sequence or structural similarity

Genes annotated directly (2):
- TCC1 (Tcc1p): part of, IBA
- SSN6: part of, ISS PMID:12581357; IBA

Further genes annotated to more specific terms (2):
- HFL2
- NCB2

GO term: transcription repressor complex
A protein complex that possesses activity that prevents or downregulates transcription.
Identifier: GO:0017053
Synonyms: transcription factor inhibitor complex; transcriptional repressor complex
Parent terms: is a transcription regulator complex
Child terms with annotated genes: RNA polymerase II transcription repressor complex (2)
